GO term: sodium,bicarbonate:chloride antiporter activity
Species: Gallus gallus
Database: Gene Ontology annotations
Description: Enables the transfer of a solute or solutes from one side of a membrane to the other according to the reaction chloride(in) + 2 hydrogencarbonate(out) + Na+(out) = chloride(out) + 2 hydrogencarbonate(in) + Na+(in).
Identifier: GO:0140892
Synonyms: sodium,hydrogencarbonate:chloride antiporter activity; sodium-dependent chloride/bicarbonate exchanger activity
Parent terms: is a sodium ion transmembrane transporter activity; is a metal cation:monoatomic cation antiporter activity; is a chloride:bicarbonate antiporter activity
Aspect: molecular function
Evidence codes: IBA biological aspect of ancestor; IEA electronic annotation

Genes annotated directly (3):
- SLC4A10 (solute carrier family 4 member 10): enables, IBA; IEA
- SLC4A8 (solute carrier family 4 member 8): enables, IBA; IEA
- SLC4A9 (solute carrier family 4 member 9): enables, IEA
